hsa-miR-299-5p
Homo sapiens, Harmonizome dataset TargetScan Predicted Conserved microRNA Targets

Link: http://www.targetscan.org/cgi-bin/targetscan/vert_70/targetscan.cgi?mirg=hsa-miR-299-5p
Set type: microRNA
Association: target gene-microRNA associations predicted using conserved miRNA seed sequences
Measurement: association by computational motif search

Genes (293):
SLC2A2, TNFAIP8, GNPTG, SLC6A14, SP1, DTWD2, SYT16, LYRM1, ABR, SIAH1, FAM120A2P, SGK1, UTP25, CRIPTO, FST, RAD21, TIPARP, ABCD3, CDC16, PPP2R5A, NAV3, RFX5, RRS1, MAP3K8, KRR1,
SULT4A1, ERP44, ERBB3, TMX3, TBL1XR1, DPYSL3, HACD3, ROBO1, VANGL1, GORAB, TMTC2, PCMTD2, DDHD2, TLL1, SOX4, FAM53C, NPAT, GOSR1, SIK2, TNPO1, TCEAL8, SHISA9, BACE1, SCN2A, NR2C2,
PURB, ITIH5, ELN, DGAT2L6, BAGE4, ELMO2, MAT2A, PCYT1B, BAGE5, NDFIP2, MYF6, HDAC4, SLC5A12, TSPAN2, FAR1, THAP6, ADGRL2, TGFB2, ESR1, CNOT3, GALNT10, UBE2J2, LPAR2, FOXG1, ABL2,
STX16, BAGE3, MPHOSPH8, BAGE2, CTCF, PI15, USP54, TCERG1L, ATG5, GOLGA1, IL1RAP, CREB1, BRAP, HDAC5, WAC, CCAR2, TRAF3, IKZF2, GRHL1, MLLT1, ACSL1, GLI3, SMIM7, MEGF10, CPEB2,
H3-3B, VPS25, MTDH, ETF1, CS, CASK, ZFAND3, NSMAF, TEAD1, DCDC1, ATP11A, KDM4A, RAB11FIP1, RAP2C, SRSF7, RABGAP1, SSR1, EWSR1, FGF14, TNN, TXLNA, WNK1, CD83, ZFHX4, DGAT2,
SNX2, PATZ1, ATL2, CCDC50, TCERG1, RIMKLA, H2AZ2, GPATCH8, OSER1, MYO1B, HBP1, ZNF354A, POU2F1, GRIN2D, SMARCA5, ZDHHC5, NUP153, STYX, RTF1, HOXC4, LRATD2, CLUH, RALBP1, PUM2, HAND2,
MUC16, LHFPL2, LYZL4, CPNE8, TTYH2, LDLR, BTG1, DCAF16, SLC25A4, FANCD2, ARIH1, PPAT, SEC63, SH3BGRL2, ACTC1, CEP350, REST, PPM1F, WFDC10A, ZFX, MEGF6, TFR2, DPF3, GABRA1, LURAP1L,
CEP63, RASSF8, WFDC10B, ARHGAP5, GOT2, CTIF, CACNB4, EFNA4, AGAP3, ABHD5, PPP1CB, VCP, FREM2, LRRTM4, KDM4B, FGB, INTS6, PHIP, RBSN, MARK2, RER1, AHR, CPEB1, HIGD1A, ZNF629,
SH3BP4, DIAPH2, CSGALNACT1, GUCA2A, CABLES2, EXOC7, ACTN4, HACL2, GABBR1, MIER1, LTAP1, CSK, SNX6, PHYHIP, COL4A4, UQCC1, RECK, RNF144A, NEUROD1, SMG6, PCSK2, OGT, MARCKS, NPLOC4, SEZ6L2,
DEDD2, TBL1X, UHMK1, PCBD2, MYEF2, WDR26, LETM1, HNRNPC, DIP2C, PGRMC2, UBE2D3, GABPA, ELL2, MAFG, ARL3, JDP2, SYNPO2, CCSER2, LIMS1, CUX1, USP28, RSBN1, ZDHHC9, KPNA1, PBX2,
ELOVL2, NCBP1, CRHR2, SCAMP5, GRSF1, CCND2, MYO10, CYP20A1, KLF3, MTMR9, CALU, KDM7A, SAP30L, FOXP4, CREBZF, DTNA, ULK2, LPGAT1, DLG3, NSD1, ATP2B2, CCNT2, ABHD2, ZBTB39, HIPK1,
STEAP3, EBF1, PAX8, MED1, CELF2, PERP, VAPB, L2HGDH, SDK1, TMTC1, HIPK2, MAP3K2, HIC2, RAB22A, MYOCD, NUFIP2, TNRC6B, MCTP2
